Organism: Danio rerio
Source: Alliance of Genome Resources disease annotations
Evidence codes: IEA electronic annotation

Associated genes (7):
- stat3 (signal transducer and activator of transcription 3 (acute-phase response factor)): marker via orthology, IEA based on STAT3 (Hsa)
- gfra1a (gdnf family receptor alpha 1a): marker via orthology, IEA based on GFRA1 (Hsa)
- gdnfa (glial cell derived neurotrophic factor a): marker via orthology, IEA based on GDNF (Hsa)
- gfra1b (gdnf family receptor alpha 1b): marker via orthology, IEA based on GFRA1 (Hsa)
- gdnfb (glial cell derived neurotrophic factor b): marker via orthology, IEA based on GDNF (Hsa)
- vtna (vitronectin a): implicated via orthology, IEA based on VTN (Hsa)
- vtnb (vitronectin b): implicated via orthology, IEA based on VTN (Hsa)

Disease: Churg-Strauss syndrome
A vasculitits that is systemic vasculitis realized as blood vessel inflammation and has symptom asthma along with hay fever, rash and gastrointestinal bleeding.
Identifier: DOID:3049
Synonyms: allergic angiitis; Allergic Angiitis and Granulomatosis; Allergic Granulomatosis; allergic granulomatosis angiitis; Allergic Granulomatous and Angiitis; Allergic Granulomatous Angiitis
Parent terms: is a Granuloma; is a Anti-Neutrophil Cytoplasmic Antibody-Associated Vasculitis
